copulatory spicule(WBbt:0005312)
Caenorhabditis elegans, WormEnrichr library Anatomic Associations WormBase 2018

Set type: genes associated with an anatomical structure

Genes (14):
lev-11, csb-1, etr-1, sti-1, rcan-1, smp-1, hlh-11, chn-1, plx-1, cnx-1, unc-43, tni-3, hsp-43, trak-1
